Organism: Homo sapiens
Source: DGIdb

Targets (4):
- AR (androgen receptor): DTC
- CYP3A4 (cytochrome P450 family 3 subfamily A member 4): DTC
- NFE2L2 (NFE2 like bZIP transcription factor 2): DTC
- VDR (vitamin D receptor): DTC

Compound: PHOSALONE
